Gene set: CCL25
Species: Homo sapiens
Database: Harmonizome dataset DGIdb Drug Targets 2026
Description: chemokine (C-C motif) ligand 25. This antimicrobial gene belongs to the subfamily of small cytokine CC genes. Cytokines are a family of secreted proteins involved in immunoregulatory and inflammatory processes. The CC cytokines are proteins characterized by two adjacent cysteines. The cytokine encoded by this gene displays chemotactic activity for dendritic cells, thymocytes, and activated macrophages but is inactive on peripheral blood lymphocytes and neutrophils. The product of this gene binds to chemokine receptor CCR9. Alternative splicing results in multiple transcript variants. [provided by RefSeq, Sep 2014] (NCBI Entrez Gene Database, 6370)
Link: https://dgidb.org/results?searchType=drug&searchTerms=CCL25
Set type: drug
Association: protein-drug associations by data aggregation and curation
Measurement: association by data aggregation

Genes (2):
- ACKR4 (atypical chemokine receptor 4)
- CCR9 (C-C motif chemokine receptor 9)
